# mitochondrial translational termination

Organism: Dictyostelium discoideum
Source: Gene Ontology annotations
Aspect: biological process
Evidence codes: IBA biological aspect of ancestor

The process resulting in the release of a polypeptide chain from the ribosome in a mitochondrion, usually in response to a termination codon (note that mitochondria use variants of the universal genetic code that differ between different taxa).

Genes annotated directly (2):
- DDB_G0268518 (hypothetical protein): involved in, IBA
- DDB_G0272142 (hypothetical protein): involved in, IBA

Identifier: GO:0070126
Synonyms: mitochondrial translation termination
Parent terms: is a translational termination; part of mitochondrial translation
